5'-hydroxyl dinucleotide hydrolase activity
Schizosaccharomyces pombe, Gene Ontology annotations

Catalysis of the hydrolysis of phosphodiester bonds in 5'OH-RNA according to the reaction 5'OH-NpN-RNA + H20 = 5'OH-NpN + 5'P-RNA, where NpN represents a dinucleotide.

Identifier: GO:0140432
Parent terms: is a RNA exonuclease activity
Aspect: molecular function
Evidence codes: IDA direct assay

Genes annotated directly (1):
- din1 (RNA NAD-cap (NAD-forming) hydrolase/RNA pyrophosphohydrolase Din1): enables, IDA PMID:31777937
